negative regulation of cell activation
Caenorhabditis elegans, Gene Ontology annotations

Any process that stops, prevents, or reduces the frequency, rate or extent of cell activation.

Identifier: GO:0050866
Synonyms: down regulation of cell activation; down-regulation of cell activation; downregulation of cell activation
Parent terms: is a negative regulation of cellular process; is a regulation of cell activation; is a negative regulation of multicellular organismal process
Regulates: negatively regulates cell activation
Aspect: biological process
Evidence codes: IEA electronic annotation

Genes annotated directly (1):
- dpy-11 (Thioredoxin-related transmembrane protein 1): involved in, IEA
